Organism: Homo sapiens
Source: Harmonizome dataset DisGeNET Gene-Disease Associations
Set type: disease
Association: gene-disease associations curated from genetic association studies
Measurement: genetic association by data aggregation from genome-wide association and other genetic association studies

Genes (29):
- APOE (apolipoprotein E)
- APP (amyloid beta precursor protein)
- AVP (arginine vasopressin)
- BAX (BCL2 associated X, apoptosis regulator)
- BCL2 (BCL2 apoptosis regulator)
- BDNF (brain derived neurotrophic factor)
- CDK5 (cyclin dependent kinase 5)
- CUX1 (cut like homeobox 1)
- EIF4E (eukaryotic translation initiation factor 4E)
- EPO (erythropoietin)
- FGFR1 (fibroblast growth factor receptor 1)
- FLT1 (fms related receptor tyrosine kinase 1)
- G6PD (glucose-6-phosphate dehydrogenase)
- GPX1 (glutathione peroxidase 1)
- GSK3B (glycogen synthase kinase 3 beta)
- HP (haptoglobin)
- IGF1 (insulin like growth factor 1)
- IL1A (interleukin 1 alpha)
- IL1B (interleukin 1 beta)
- IL6 (interleukin 6)
- MAPT (microtubule associated protein tau)
- MMP2 (matrix metallopeptidase 2)
- MTOR (mechanistic target of rapamycin kinase)
- NOTCH3 (notch receptor 3)
- NPPA (natriuretic peptide A)
- PSEN1 (presenilin 1)
- RPS6 (ribosomal protein S6)
- SST (somatostatin)
- TP53 (tumor protein p53)

Gene set: Multi-Infarct Dementia
Link: https://www.disgenet.org/browser/0/1/0/C0011263
